# azasetron hydrochloride

Organism: Homo sapiens
Source: DSigDB
Evidence: PubChem bioassay activity

Targets (1):
- SLC5A7 (solute carrier family 5 member 7)
